H3K36me3 Stomach Smooth Muscle
Homo sapiens, Enrichr library Epigenomics Roadmap HM ChIP-seq

Set type: genes marked by a histone modification in a cell type, from ChIP-seq
Resource: http://www.roadmapepigenomics.org/

Genes (139):
ACYP1, AGER, ALKBH4, ARHGAP35, ARHGEF33, B3GALT4, BCCIP, CCDC125, CCDC59, CD99, CDC26, CDC27, CLDN15, CLEC4A, CNTRL, DCPS, DPH3, DPH3P1, DQX1, DYRK1B, EARS2, EDC4, EIF2B4, ENDOU, FSCN3,
GABARAP, GANAB, GNB3, GPR18, HEXIM2, IGFLR1, IL1R1, ILK, IMPDH2, JMJD7-PLA2G4B, JMJD8, KCNK7, KDM6B, LAT, LRWD1, MAB21L2, MAP3K2, MATN1, MGAT5, MIR106B, MIR107, MIR134, MIR135A1, MIR186, MIR195,
MIR22, MIR23A, MIR23B, MIR24-2, MIR26B, MIR27A, MIR27B, MIR30C1, MIR34A, MIR374B, MIR382, MIR421, MIR671, MIR744, MIR874, MIR877, MSMP, MVP, NRON, OR10AD1, PCDHGA8, PCDHGB8P, PHLPP2, PLA2G4B, PLAC8L1,
POLR2C, POMGNT1, POU5F2, PRB1, PRB2, PRB3, PRB4, PRH1, PRH2, PRPF4, PTPRA, RBM33, RNF167, RNF181, RPGRIP1L, RPL13A, RPS15A, RRP8, SDHD, SF3B4, SHANK2, SLC22A13, SLC25A2, SLC2A9, SLC45A1,
SLC4A5, SNORA64, SNORD32A, SNORD33, SNORD34, SNX17, SP2, SYCE1L, TADA3, TCP10L, TET3, TIMM8B, TIPE2, TMEM150A, TMEM223, TOR2A, TSG101, TSSK4, TXNL4B, UBFD1, UBL5, USP21, USP9Y, UTP14A, UTP14C,
ZCWPW2, ZGLP1, ZNF117, ZNF490, ZNF595, ZNF609, ZNF708, ZNF716, ZNF718, ZNF726, ZNF728, ZNF732, ZNF90, ZNHIT2
